# craniosynostosis

Organism: Homo sapiens
Source: GenCC gene-disease validity submissions

Genes (8):
- AXIN2 (axin 2): limited (autosomal dominant, Ambry Genetics)
- DHRS3 (dehydrogenase/reductase 3): limited (autosomal recessive, G2P)
- EFNA4 (ephrin A4): limited (autosomal dominant, PanelApp Australia) PMID:16540516 PMID:19201948
- FGF10 (fibroblast growth factor 10): limited (autosomal dominant, Ambry Genetics)
- PRRX1 (paired related homeobox 1): moderate (autosomal dominant, G2P) PMID:37154149
- RARA (retinoic acid receptor alpha): moderate (autosomal dominant, PanelApp Australia) PMID:31343737 PMID:37086723
- SIX1 (SIX homeobox 1): strong (autosomal dominant, G2P) PMID:33436522
- SPRY1 (sprouty RTK signaling antagonist 1): moderate (autosomal recessive, PanelApp Australia) PMID:36543535

Identifier: MONDO:0015469
